ZNF407 (zinc finger protein 407)
Homo sapiens, TransmiR v3, ChIP-seq

Level 1: binding at a predicted promoter (76):
- hsa-mir-10393
- hsa-mir-10394
- hsa-mir-10395
- hsa-mir-10396a
- hsa-mir-10397
- hsa-mir-12122
- hsa-mir-12130
- hsa-mir-12136
- hsa-mir-1271
- hsa-mir-128-1
- hsa-mir-1289-1
- hsa-mir-1301
- hsa-mir-1302-10
- hsa-mir-1302-2
- hsa-mir-1302-3
- hsa-mir-1343
- hsa-mir-146b
- hsa-mir-153-1
- hsa-mir-1538
- hsa-mir-2467
- hsa-mir-26a-1
- hsa-mir-3128
- hsa-mir-3163
- hsa-mir-340
- hsa-mir-3609
- hsa-mir-3648-2
- hsa-mir-3691
- hsa-mir-3908
- hsa-mir-3912
- hsa-mir-3913-1
- hsa-mir-3913-2
- hsa-mir-3921
- hsa-mir-422a
- hsa-mir-4440
- hsa-mir-4441
- hsa-mir-4444-1
- hsa-mir-4485
- hsa-mir-4520-2
- hsa-mir-4522
- hsa-mir-4667
- hsa-mir-4678
- hsa-mir-4716
- hsa-mir-4754
- hsa-mir-4757
- hsa-mir-4779
- hsa-mir-4785
- hsa-mir-4793
- hsa-mir-486-1
- hsa-mir-5002
- hsa-mir-548f-3
- hsa-mir-548n
- hsa-mir-5690
- hsa-mir-5696
- hsa-mir-5704
- hsa-mir-590
- hsa-mir-6083
- hsa-mir-617
- hsa-mir-618
- hsa-mir-626
- hsa-mir-6508
- hsa-mir-6513
- hsa-mir-6721
- hsa-mir-6728
- hsa-mir-6764
- hsa-mir-6796
- hsa-mir-6825
- hsa-mir-6835
- hsa-mir-6859-2
- hsa-mir-7-3
- hsa-mir-7161
- hsa-mir-7976
- hsa-mir-8072
- hsa-mir-8075
- hsa-mir-8078
- hsa-mir-8089
- hsa-mir-922

Level 2: binding at a promoter supported by high-throughput data (157):
hsa-let-7i hsa-mir-103a-2 hsa-mir-1180 hsa-mir-1226 hsa-mir-1227 hsa-mir-1233-1 hsa-mir-1233-2 hsa-mir-1253 hsa-mir-1254-1 hsa-mir-1273c hsa-mir-1278 hsa-mir-1285-1 hsa-mir-1291 hsa-mir-1292 hsa-mir-1293 hsa-mir-1302-4 hsa-mir-1322 hsa-mir-146a hsa-mir-1825 hsa-mir-1914 hsa-mir-2277 hsa-mir-2909 hsa-mir-301a hsa-mir-3064 hsa-mir-30b
hsa-mir-30c-1 hsa-mir-30d hsa-mir-30e hsa-mir-3115 hsa-mir-3121 hsa-mir-3130-2 hsa-mir-3136 hsa-mir-3142 hsa-mir-3146 hsa-mir-3150a hsa-mir-3179-1 hsa-mir-3179-4 hsa-mir-3192 hsa-mir-320a hsa-mir-324 hsa-mir-3611 hsa-mir-3614 hsa-mir-3651 hsa-mir-3662 hsa-mir-3680-1 hsa-mir-3936 hsa-mir-3939 hsa-mir-3942 hsa-mir-4263 hsa-mir-4292
hsa-mir-4422 hsa-mir-4434 hsa-mir-4438 hsa-mir-4448 hsa-mir-4470 hsa-mir-4498 hsa-mir-4503 hsa-mir-4504 hsa-mir-4515 hsa-mir-454 hsa-mir-4633 hsa-mir-4639 hsa-mir-4642 hsa-mir-4644 hsa-mir-4646 hsa-mir-4647 hsa-mir-4651 hsa-mir-4653 hsa-mir-4706 hsa-mir-4707 hsa-mir-4720 hsa-mir-4723 hsa-mir-4727 hsa-mir-4742 hsa-mir-4744
hsa-mir-4745 hsa-mir-4751 hsa-mir-4755 hsa-mir-4771-2 hsa-mir-4774 hsa-mir-4782 hsa-mir-4786 hsa-mir-4804 hsa-mir-484 hsa-mir-491 hsa-mir-499a hsa-mir-5000 hsa-mir-5001 hsa-mir-5006 hsa-mir-5009 hsa-mir-5047 hsa-mir-5089 hsa-mir-5091 hsa-mir-5094 hsa-mir-548a-3 hsa-mir-548ar hsa-mir-558 hsa-mir-5582 hsa-mir-5585 hsa-mir-562
hsa-mir-567 hsa-mir-5682 hsa-mir-5706 hsa-mir-578 hsa-mir-579 hsa-mir-586 hsa-mir-588 hsa-mir-591 hsa-mir-6070 hsa-mir-609 hsa-mir-611 hsa-mir-6125 hsa-mir-624 hsa-mir-629 hsa-mir-630 hsa-mir-636 hsa-mir-640 hsa-mir-644a hsa-mir-647 hsa-mir-6506 hsa-mir-6512 hsa-mir-6514 hsa-mir-6516 hsa-mir-664a hsa-mir-6717
hsa-mir-6739 hsa-mir-6752 hsa-mir-6755 hsa-mir-6759 hsa-mir-6766 hsa-mir-6776 hsa-mir-6780a hsa-mir-6786 hsa-mir-6789 hsa-mir-6812 hsa-mir-6833 hsa-mir-6840 hsa-mir-6848 hsa-mir-6851 hsa-mir-6856 hsa-mir-6859-1 hsa-mir-6859-3 hsa-mir-6862-1 hsa-mir-6862-2 hsa-mir-6866 hsa-mir-6868 hsa-mir-6869 hsa-mir-6882 hsa-mir-7106 hsa-mir-7110
hsa-mir-7111 hsa-mir-762 hsa-mir-877 hsa-mir-921 hsa-mir-933 hsa-mir-937 hsa-mir-943
